Idiopathic hypersomnia
Homo sapiens, Enrichr library Rare Diseases GeneRIF ARCHS4 Predictions

Set type: genes associated with a disease
Resource: https://www.ncbi.nlm.nih.gov/gene/about-generif

Genes (200):
RP11-490H24.5 CD74 FGD2 UNC93B1 HLA-DRB5 SIPA1 TRIM22 NFKB2 PTK6 FCER2 CD86 FCRLA PLEKHO2 LAP3 TRPV2 STAT6 CYTH1 IFI30 LGALS2 PSAP MS4A6A LILRB4 TNFRSF14 EMILIN2 HVCN1
TAP1 LSP1 HLA-DRB7 CLEC10A APOL3 CSF1R HMX3 HLA-H CH507-9B2.1 TCL1A PIK3AP1 RP11-195B21.3 MAP4K1 ANGPTL6 RNASE6 CSK HLA-DRA IRF7 CTSZ TLR7 CD180 BLK HCLS1 EPSTI1 P2RX5
IL10RA ADAM28 LY86 TNFSF12-TNFSF13 CRIP1 RAC2 HLA-DMB IGHM HLA-DQA1 HLA-DOA MYO1G HLA-DPB1 ALOX5 TNFSF9 CASP1 CR2 TPP1 PSMB10 RFTN1 PRKCD IRF5 C1QC GRN TNFRSF13B HLA-A
TNFSF13 C1QA TLR10 SLC15A3 RHOG NFKBIE OAS1 TYMP CLECL1 KCNQ1 NRROS TFEB FGF19 LAPTM5 MAN2B1 HLA-DRB6 NAGK SYK DOCK2 IL21R GNRH1 FNBP1 C1QB CD40 MARCHF1
IRF9 RP11-330H6.5 CD4 UVRAG IFI35 LY75 GNAI2 HLA-DRB2 SPIB TCIRG1 SASH3 GRB2 MPEG1 MVP PARP10 PLEKHO1 ADPRH IFI16 FCER1G NCF1C PAX5 CLEC4A MGAT1 XXBAC-BPG246D15.9 ADAMDEC1
FCMR FCGRT HLA-E HLA-DRB1 CIITA MOB3A PIK3R5 MX1 NAPSB LGALS9 TSPAN33 SAMHD1 RUNX3 MSC NCKAP1L CD79A CD53 CLEC17A LILRB1 CST3 CD1C ADA2 CD68 HLA-DPA1 AIF1
CTD-2542C24.3 NEK6 NCF1 TNIP1 FCGR2B BCL3 PARVG CD19 RIN3 PIK3R6 FMNL3 CMKLR1 TNFRSF8 TNFRSF13C CD37 RAPGEF1 RIPK3 PTPN6 H3P4 IRF8 HLA-DRB4 POLD4 RNASET2 CCL22 ANXA6
LAT2 RGL1 CD22 HLA-DQA2 THEMIS2 HLA-DQB1 UBA7 WDFY4 CORO1A CYBA TYK2 TNFRSF1B HLA-B WNT10A EBI3 HLA-DOB LCP1 TRAF1 MYO9B SEMA7A CTSH PTK2B HLA-DRB3 HLA-DMA CD48
